Organism: Homo sapiens
Source: Harmonizome dataset Reactome Pathways 2024
Set type: pathway
Association: protein-pathway associations from curated pathways
Measurement: association by literature curation

Genes (10):
ABCD4, AMN, CBLIF, CTRB1, CTRB2, CUBN, LMBRD1, PRSS1, PRSS3, TCN1

Gene list: Uptake of dietary cobalamins into enterocytes
Link: https://reactome.org/PathwayBrowser/#/R-HSA-9758881
